regulation of cell projection assembly
Danio rerio, ZFIN single-gene phenotypes, by affected structure or process

Any process that modulates the rate, frequency, or extent of cell projection assembly.

Identifier: GO:0060491
Parent terms: is a regulation of cell projection organization; is a regulation of cellular component biogenesis
Regulates: regulates cell projection assembly
Aspect: biological process

Genes whose perturbation gives this phenotype (1):
- ezrb (ezrin b): (process quality) WT + MO2-ezrb ZDB-PUB-101222-18
